# progressive familial heart block type IA

Organism: Homo sapiens
Source: Rat Genome Database disease ontology annotations
Evidence codes: IAGP association of genotype and phenotype; ISS sequence or structural similarity

A progressive familial heart block characterized by autosomal dominant inheritance of cardiac bundle branch disorder that may progress to complete heart block that has material basis in mutation in the SCN5A gene on chromosome 3p21.

Genes annotated directly (1):
- SCN5A (sodium voltage-gated channel alpha subunit 5): IAGP from ClinVar; IAGP from ClinVar PMID:10471492; IAGP from ClinVar PMID:10508990; 53 more | susceptibility, IAGP from OMIM

Identifier: DOID:0111074
Synonyms: PCCD; PFHB1A; PFHBIA; PROGRESSIVE FAMILIAL HEART BLOCK, TYPE 1A
Parent terms: is a autosomal dominant disease; is a Bundle-Branch Block; is a Progressive Familial Heart Block Type I
